GO term: endonuclease activity
Species: Caenorhabditis elegans
Database: Gene Ontology annotations
Description: Catalysis of the cleavage of ester linkages within nucleic acids by creating internal breaks.
Identifier: GO:0004519
Parent terms: is a nuclease activity
Child terms with annotated genes: DNA endonuclease activity (24); RNA endonuclease activity (65)
Aspect: molecular function
Evidence codes: IBA biological aspect of ancestor; IDA direct assay; IEA electronic annotation

Genes annotated directly (3):
- cps-6 (Endonuclease G, mitochondrial): enables, IDA PMID:11452313
- dis-3 (putative exosome complex exonuclease RRP44): enables, IBA
- nonu-1 (Smr domain-containing protein): enables, IBA

Genes annotated directly: enables, IEA (10):
- rnh-1.3 (RNase H type-1 domain-containing protein)
- algn-8 (Dolichyl pyrophosphate Glc1Man9GlcNAc2 alpha-1,3-glucosyltransferase)
- F44E5.15 (N-acetyltransferase domain-containing protein)
- lem-3 (Ankyrin repeat and LEM domain-containing protein 1 homolog)
- mre-11 (Double-strand break repair protein mre-11)
- rnh-1.1 (ribonuclease H)
- exo-3 (DNA-(apurinic or apyrimidinic site) endonuclease;exodeoxyribonuclease III)
- rnh-1.0 (Ribonuclease H1;ribonuclease H)
- K07D4.2 (GIY-YIG domain-containing protein)
- Y6B3B.9 (C2H2-type domain-containing protein;TRAM domain-containing protein)

Further genes annotated to more specific terms (78):
- alg-1 (Protein argonaute-1)
- alg-2 (Protein argonaute-1)
- alg-3 (Argonaute (plant)-Like Gene)
- alg-4 (Putative protein tag-76)
- alg-5 (Protein argonaute-2)
- apn-1 (Apurinic-apyrimidinic endonuclease)
- C27H6.9 (Mitochondrial genome maintenance exonuclease 1)
- C46G7.1 (Ribonuclease kappa)
- C46G7.2 (uncharacterized protein)
- cpsf-3 (Cleavage and polyadenylation specificity factor subunit 3)
- crn-1 (Flap endonuclease 1)
- crn-4 (3'-5' exonuclease crn-4)
- crn-6 (Cell death-related nuclease 6)
- crn-7 (Cell-death-related nuclease 7)
- csr-1 (Piwi domain-containing protein)
- dbr-1 (Lariat debranching enzyme)
- dcr-1 (Death-promoting deoxyribonuclease)
- dna-2 (DNA replication ATP-dependent helicase/nuclease DNA2)
- drsh-1 (Ribonuclease 3)
- elac-2 (Zinc phosphodiesterase ELAC protein 2 homolog;ribonuclease Z)
- eme-1 (Crossover junction endonuclease MUS81;ERCC4 domain-containing protein)
- endu-1 (Endoribonuclease endu-1)
- endu-2 (EndoU domain-containing protein)
- ergo-1 (Piwi domain-containing protein;Piwi-like protein ergo-1)
- exo-1 (Exonuclease 1)
- F49C12.12 (DUF1648 domain-containing protein;Ribonuclease kappa)
- fan-1 (Fanconi-associated nuclease;Fanconi-associated nuclease 1 homolog)
- gen-1 (GEN1 Holliday junction resolvase homolog)
- hrde-1 (Argonaute protein hrde-1)
- ints-11 (Integrator complex subunit 11)
- ire-1 (Serine/threonine-protein kinase;non-specific serine/threonine protein kinase)
- K12D12.5 (RNase H domain-containing protein)
- mlh-1 (DNA mismatch repair protein S5 domain-containing protein)
- mps-1 (MiRP K channel accessory Subunit)
- mrpl-44 (Large ribosomal subunit protein mL44)
- mrpr-1 (ncRNA)
- mus-81 (Crossover junction endonuclease MUS81)
- nobh-1 (RNA-binding protein NOB1)
- nrde-3 (Nuclear RNAi defective-3 protein)
- nth-1 (Endonuclease III homolog)
- nuc-1 (Deoxyribonuclease-2)
- nyn-3 (RNase NYN domain-containing protein)
- pgl-1 (Guanyl-specific ribonuclease pgl-1)
- pgl-3 (Guanyl-specific ribonuclease pgl-3)
- pms-2 (Mismatch repair endonuclease PMS2)
- popl-1 (Ribonucleases P/MRP protein subunit popl-1)
- ppw-1 (Piwi domain-containing protein)
- ppw-2 (Piwi domain-containing protein)
- prg-1 (Piwi-like protein 1)
- rde-1 (Piwi domain-containing protein)
- rde-8 (RNase NYN domain-containing protein)
- rege-1 (Endoribonuclease rege-1)
- rnh-1.2 (ribonuclease H)
- rnh-2 (Ribonuclease H2 subunit A)
- rnst-2 (Ribonuclease T2 protein rnst-2)
- rpr-1 (ncRNA)
- sago-1 (Piwi-like protein)
- sago-2 (Piwi domain-containing protein)
- slx-1 (Structure-specific endonuclease subunit SLX1 homolog)
- T09F3.4 (39S ribosomal protein L22, mitochondrial)
- T09F3.5 (RNase H type-1 domain-containing protein)
- tofu-2 (Schlafen-like protein 2)
- tsen-2 (tRNA-intron lyase)
- tsen-34 (tRNA-intron lyase;tRNA_int_endo domain-containing protein)
- tsn-1 (Staphylococcal nuclease domain-containing protein 1)
- wago-1 (Argonaute protein wago-1)
- wago-10 (PAZ domain-containing protein)
- wago-4 (Argonaute protein wago-4)
- wago-5 (Piwi-like protein)
- xpf-1 (DNA repair endonuclease XPF)
- Y24D9B.1 (RNase NYN domain-containing protein)
- Y51H4A.13 (RNase NYN domain-containing protein)
- Y53F4B.39 (Beta-lactamase-like protein 2 homolog)
- Y59E9AR.2 (RNase NYN domain-containing protein)
- Y59E9AR.8 (RNase NYN domain-containing protein)
- ZK1098.3 (uncharacterized protein)
- ZK1127.5 (putative RNA 3'-terminal phosphate cyclase-like protein)
- ZK1248.15 (WW domain-containing protein)
